Organism: Mus musculus
Source: miEAA, GO Annotations indirect mature

microRNAs (13):
- mmu-miR-149-5p
- mmu-miR-15a-5p
- mmu-miR-223-3p
- mmu-miR-26a-5p
- mmu-miR-324-3p
- mmu-miR-34b-5p
- mmu-miR-425-5p
- mmu-miR-466d-5p
- mmu-miR-466i-5p
- mmu-miR-466k
- mmu-miR-466l-5p
- mmu-miR-541-5p
- mmu-miR-9-5p

microRNA set: protein localization to T-tubule (GO:0036371)
